Organism: Drosophila melanogaster
Source: Gene Ontology annotations
Aspect: cellular component
Evidence codes: IBA biological aspect of ancestor

Genes annotated directly (2):
- Spp (Signal peptide peptidase): is active in, IBA
- SppL (Signal peptide peptidase-like): is active in, IBA

GO term: lumenal side of endoplasmic reticulum membrane
The leaflet of the endoplasmic reticulum membrane that faces the lumen, including any protein embedded in, attached to, or peripherally associated with it.
Identifier: GO:0098553
Parent terms: is a lumenal side of membrane; part of endoplasmic reticulum membrane
